M2 macrophage, Bladder, Bladder Cancer
Homo sapiens, CellMarker 2.0

Cell Ontology: CL:0000890
Papers: Immunosuppressive tumor-associated macrophages expressing interlukin-10 conferred poor prognosis and therapeutic vulnerability in patients with muscle-invasive bladder cancer. Journal for immunotherapy of cancer 2022 (PMID 35338085)
Tissue: Bladder
Condition: Bladder Cancer

Marker genes (8):
- MRC1 (mannose receptor C-type 1): experiment (PMID 35338085)
- TGFB1 (transforming growth factor beta 1): experiment (PMID 35338085)
- CD163 (CD163 molecule): experiment (PMID 35338085)
- VTCN1 (V-set domain containing T cell activation inhibitor 1): experiment (PMID 35338085)
- MSR1 (macrophage scavenger receptor 1): experiment (PMID 35338085)
- ARG1 (arginase 1): experiment (PMID 35338085)
- EGF (epidermal growth factor): experiment (PMID 35338085)
- MMP14 (matrix metallopeptidase 14): experiment (PMID 35338085)
